bleb assembly (GO:0032060)
Mus musculus, miEAA, GO Annotations indirect mature

microRNAs (33):
mmu-miR-466i-3p, mmu-miR-3473a, mmu-miR-5113, mmu-miR-30d-5p, mmu-miR-494-3p, mmu-miR-362-3p, mmu-miR-384-5p, mmu-miR-298-5p, mmu-miR-1195, mmu-miR-466o-3p, mmu-miR-1199-5p, mmu-miR-466f-3p, mmu-miR-362-5p, mmu-miR-466q, mmu-miR-190a-5p, mmu-miR-541-5p, mmu-miR-3089-5p, mmu-miR-30e-5p, mmu-miR-30b-5p, mmu-miR-1903, mmu-miR-30a-5p, mmu-miR-223-3p, mmu-miR-466m-3p, mmu-miR-329-3p, mmu-miR-207,
mmu-miR-882, mmu-miR-216b-5p, mmu-miR-185-5p, mmu-miR-5135, mmu-miR-30c-5p, mmu-miR-340-5p, mmu-miR-1896, mmu-miR-148a-3p
